Organism: Mus musculus
Source: MouseCyc, ConsensusPathDB

Genes (5):
Amt Shmt2 Gldc Shmt1 Dld

Pathway: Serine degradation II
